# RNA accumulation: increased (allyl alcohol)

Organism: Saccharomyces cerevisiae S288C
Source: Saccharomyces Genome Database phenotype annotations

Genes whose perturbation gives this phenotype (1):
- GND1 (phosphogluconate dehydrogenase (decarboxylating) GND1): null, classical genetics, increase in expression of ADH1 mRNA in the null mutant after exposure to allyl alcohol as opposed to PMID:41009611; null, classical genetics, increase in expression of ALD6 mRNA in the null mutant prior to and after treatment with treated wit PMID:41009611

Parent terms: is a RNA accumulation: increased
